Benthiocarb
Homo sapiens, DSigDB

Evidence: PubChem bioassay activity

Targets (2):
- AHR (aryl hydrocarbon receptor)
- NR1I2 (nuclear receptor subfamily 1 group I member 2): Potency 44.6684 uM
